Organism: Macaca mulatta
Source: Gene Ontology annotations
Aspect: biological process
Evidence codes: IEA electronic annotation

Genes annotated directly (2):
- MACROH2A1 (macroH2A.1 histone): involved in, IEA
- STOX1 (storkhead box 1): involved in, IEA

Further genes annotated to more specific terms (20):
ALOX5 RBX1 SESN3 SLC25A14 ABCD1 PINK1 PNPLA8 SESN1 ATOX1 NFE2L2 SESN2 AIFM2 CD36 GGT7 KEAP1 ATP7A MAPKAP1 USP25 PRKN GCH1

GO term: regulation of response to oxidative stress
Any process that modulates the frequency, rate or extent of response to oxidative stress.
Identifier: GO:1902882
Parent terms: is a regulation of response to stress
Regulates: regulates response to oxidative stress
Child terms with annotated genes: regulation of cellular response to oxidative stress (13); regulation of response to reactive oxygen species (8); negative regulation of response to oxidative stress (4)
